Toll-like receptor 6 (TLR6)
Therapeutic Target Database, clinical trial target

Gene: TLR6
Synonyms: CD286
Class: Toll-like receptor
Function: Specifically recognizes diacylated and, to a lesser extent, triacylated lipopeptides. In response to diacylated lipopeptides, forms the activation cluster TLR2:TLR6:CD14:CD36, this cluster triggers signaling from the cell surface and subsequently is targeted to the Golgi in a lipid-raft dependent pathway. Acts via MYD88 and TRAF6, leading to NF-kappa-B activation, cytokine secretion and the inflammatory response. Recognizes mycoplasmal macrophage-activating lipopeptide-2kD (MALP-2), soluble tuberculosis factor (STF), phenol-soluble modulin (PSM) and B. burgdorferi outer surface protein A lipoprotein (OspA-L) cooperatively with TLR2. In complex with TLR4, promotes sterile inflammation in monocytes/macrophages in response to oxidized low-density lipoprotein (oxLDL) or amyloid-beta 42. In this context, the initial signal is provided by oxLDL- or amyloid-beta 42-binding to CD36. This event induces the formation of a heterodimer of TLR4 and TLR6, which is rapidly internalized and triggers inflammatory response, leading to the NF-kappa-B-dependent production of CXCL1, CXCL2 and CCL9 cytokines, via MYD88 signaling pathway, and CCL5 cytokine, via TICAM1 signaling pathway, as well as IL1B secretion. Participates in the innate immune response to Gram-positive bacteria and fungi.

Drugs by highest clinical status
Phase 1/2: MALP-2S (modulator)
